# formation of structure involved in a symbiotic process

Organism: Homo sapiens
Source: Gene Ontology annotations
Aspect: biological process
Evidence codes: IMP mutant phenotype

The progression of an organism from an initial condition to a later condition, occurring when the organism is in a symbiotic interaction.

Genes annotated directly (1):
- NEDD4 (NEDD4 E3 ubiquitin protein ligase): involved in, IMP in interaction with taxon 11926 PMID:15126635

Identifier: GO:0044111
Parent terms: is a biological process involved in interspecies interaction between organisms
